microRNA set: RGS4
Species: Homo sapiens
Database: miEAA, NPInter mature

microRNAs (55):
- hsa-miR-342-3p
- hsa-miR-146b-3p
- hsa-miR-1179
- hsa-miR-125a-3p
- hsa-miR-655-3p
- hsa-miR-374c-5p
- hsa-miR-516b-3p
- hsa-miR-27b-3p
- hsa-miR-422a
- hsa-miR-520c-3p
- hsa-miR-520a-3p
- hsa-miR-592
- hsa-miR-3126-3p
- hsa-miR-380-3p
- hsa-miR-376c-3p
- hsa-miR-924
- hsa-miR-96-3p
- hsa-miR-518e-3p
- hsa-miR-181b-5p
- hsa-miR-93-3p
- hsa-miR-518d-3p
- hsa-miR-377-3p
- hsa-miR-16-2-3p
- hsa-miR-411-3p
- hsa-miR-4252
- hsa-miR-3116
- hsa-miR-874-3p
- hsa-miR-3180-3p
- hsa-miR-642a-5p
- hsa-miR-374b-3p
- hsa-miR-1261
- hsa-miR-622
- hsa-miR-340-3p
- hsa-miR-379-3p
- hsa-miR-526a-5p
- hsa-miR-548s
- hsa-miR-519c-3p
- hsa-miR-522-3p
- hsa-miR-374a-3p
- hsa-miR-525-3p
- hsa-miR-499a-3p
- hsa-miR-580-3p
- hsa-miR-518f-3p
- hsa-miR-3198
- hsa-miR-607
- hsa-miR-378c
- hsa-miR-195-3p
- hsa-miR-410-3p
- hsa-miR-466
- hsa-miR-523-3p
- hsa-miR-519a-3p
- hsa-miR-656-3p
- hsa-miR-2115-3p
- hsa-miR-519b-3p
- hsa-miR-378a-3p
